# glyceraldehyde-3-phosphate biosynthetic process

Organism: Homo sapiens
Source: miEAA, miRPathDB GO Biological process mature

microRNAs (1):
- hsa-miR-331-3p
